positive regulation of forebrain neuron differentiation
Rattus norvegicus, Gene Ontology annotations

Any process that activates or increases the frequency, rate or extent of forebrain neuron differentiation.

Identifier: GO:2000979
Parent terms: is a positive regulation of neuron differentiation; is a regulation of forebrain neuron differentiation
Regulates: positively regulates forebrain neuron differentiation
Aspect: biological process
Evidence codes: IEA electronic annotation; ISO sequence orthology

Genes annotated directly (1):
- Prox1 (prospero homeobox 1): involved in, IEA; ISO
